persistent hyperplastic primary vitreous
Rattus norvegicus, Rat Genome Database disease ontology annotations

A developmental vitreous disease that is characterized by leukocoria, strabismus and vision loss, caused by failure of primary vitreous and hyaloid vasculature to regress during embryological development.

Identifier: DOID:0060282
Synonyms: persistent fetal vasculature syndrome; persistent hyaloid arteries; Persistent Hyaloid Artery; persistent hyaloid vasculature; persistent hyaloid vasculatures
Parent terms: is a Eye Abnormalities; is a vitreous disease
Child terms with annotated genes: Persistent Hyperplastic Primary Vitreous, Autosomal Recessive (2)
Evidence codes: ISO sequence orthology

Genes annotated directly (8):
- Cdkn2a (cyclin-dependent kinase inhibitor 2A): ISO PMID:16620915
- Ctc1 (CST telomere replication complex component 1): ISO from ClinVar PMID:22899577
- Ctnnb1 (catenin beta 1): ISO from ClinVar PMID:25741868
- Kif11 (kinesin family member 11): ISO from ClinVar PMID:25741868
- Lrp5 (LDL receptor related protein 5): ISO from ClinVar PMID:11719191
- Mip (major intrinsic protein of lens fiber): ISO from ClinVar PMID:17893667
- Pax6 (paired box 6): ISO PMID:19345209
- Pclo (piccolo (presynaptic cytomatrix protein)): ISO from ClinVar PMID:25741868

Further genes annotated to more specific terms (2):
Atoh7 Tspan12
